Phenotype: Intestinal inflammation
Species: Homo sapiens
Database: Human Phenotype Ontology gene annotations
Description: A reaction characterizeds by capillary dilatation, leukocytic infiltration, redness, heat, pain, swelling localized to the in the intestinal tract.
Identifier: HP:4000055
Parent terms: is a Gastrointestinal inflammation

Genes with this phenotype in their diseases (1):
- DNASE2 (deoxyribonuclease 2, lysosomal): autoinflammatory-pancytopenia syndrome due to DNASE2 deficiency (OMIM:619858, 1/1)
